# Stress Disorders, Post-Traumatic

Organism: Homo sapiens
Source: Harmonizome dataset HuGE Navigator Gene-Phenotype Associations
Set type: phenotype
Association: gene-phenotype associations by automated GWAS curation
Measurement: genetic association by text-mining

Genes (49):
- ADCY8 (adenylate cyclase 8)
- HTR2A (5-hydroxytryptamine receptor 2A)
- DTNBP1 (dystrobrevin binding protein 1)
- STMN1 (stathmin 1)
- BDNF (brain derived neurotrophic factor)
- CACNA1C (calcium voltage-gated channel subunit alpha1 C)
- NOS1AP (nitric oxide synthase 1 adaptor protein)
- CNR1 (cannabinoid receptor 1)
- CHRNA5 (cholinergic receptor nicotinic alpha 5 subunit)
- WWC1 (WW and C2 domain containing 1)
- COMT (catechol-O-methyltransferase)
- FKBP5 (FKBP prolyl isomerase 5)
- NPY (neuropeptide Y)
- DRD2 (dopamine receptor D2)
- MLH1 (mutL homolog 1)
- MSH2 (mutS homolog 2)
- CREB1 (cAMP responsive element binding protein 1)
- ADCYAP1 (adenylate cyclase activating polypeptide 1)
- NR3C1 (nuclear receptor subfamily 3 group C member 1)
- OPRM1 (opioid receptor mu 1)
- IL1RN (interleukin 1 receptor antagonist)
- ADRB2 (adrenoceptor beta 2)
- RGS2 (regulator of G protein signaling 2)
- TPH1 (tryptophan hydroxylase 1)
- DRD4 (dopamine receptor D4)
- OXTR (oxytocin receptor)
- NTRK2 (neurotrophic receptor tyrosine kinase 2)
- SLC6A3 (solute carrier family 6 member 3)
- APOE (apolipoprotein E)
- CRHR2 (corticotropin releasing hormone receptor 2)
- TLL1 (tolloid like 1)
- SLC18A2 (solute carrier family 18 member A2)
- CRHR1 (corticotropin releasing hormone receptor 1)
- ADCYAP1R1 (ADCYAP receptor type I)
- CRHBP (corticotropin releasing hormone binding protein)
- ANK3 (ankyrin 3)
- FAAH (fatty acid amide hydrolase)
- INPP1 (inositol polyphosphate-1-phosphatase)
- GABRA2 (gamma-aminobutyric acid type A receptor subunit alpha2)
- SRD5A2 (steroid 5 alpha-reductase 2)
- DBH (dopamine beta-hydroxylase)
- SLC1A1 (solute carrier family 1 member 1)
- KPNA3 (karyopherin subunit alpha 3)
- IL1B (interleukin 1 beta)
- DPP6 (dipeptidyl peptidase like 6)
- CHRNA3 (cholinergic receptor nicotinic alpha 3 subunit)
- CAT (catalase)
- SLC6A4 (solute carrier family 6 member 4)
- TPH2 (tryptophan hydroxylase 2)
